Organism: Bos taurus
Source: Gene Ontology annotations
Aspect: biological process
Evidence codes: IEA electronic annotation

Genes annotated directly (1):
- GUCA1B (guanylate cyclase activator 1B): involved in, IEA

Further genes annotated to more specific terms (2):
SCN11A, SLC24A4

GO term: response to light intensity
Any process that results in a change in state or activity of a cell or an organism (in terms of movement, secretion, enzyme production, gene expression, etc.) as a result of a light intensity stimulus.
Identifier: GO:0009642
Parent terms: is a response to light stimulus
Child terms with annotated genes: response to high light intensity (2); cellular response to light intensity (1)
